GO term: cellular response to mycotoxin
Species: Mus musculus
Database: Gene Ontology annotations
Description: Any process that results in a change in state or activity of a cell (in terms of movement, secretion, enzyme production, gene expression, etc.) as a result of a mycotoxin stimulus. A mycotoxin is a toxic chemical substance produced by fungi.
Identifier: GO:0036146
Parent terms: is a response to mycotoxin; is a cellular response to toxic substance
Aspect: biological process
Evidence codes: IEA electronic annotation; ISO sequence orthology

Genes annotated directly (1):
- Cers1 (ceramide synthase 1): involved in, IEA; ISO
